Organism: Homo sapiens
Source: ChEA3 tissue library, brain
Content: genes co-expressed with the factor in samples of this tissue

Co-expressed genes (300):
PFN1 LMNB2 EIF5A PTBP1 EIF4A1 PABPC1 RPL8 PPP1R14B YBX1 PXN HDGF TRIM28 CCND1 TKT GJD3 MYO1C KRT7 EIF3B AREG HNRNPUL1 RPL28 VARS1 RPL19 SHC1 MDK
SDC1 LRRC59 RPL35 RPS17 ITPR3 KRT8P18 SLC1A5 EIF4G1 RPL10A NIBAN2 RHOD LAMB3 KHSRP TCF3 RPS16 SZRD1 NKX2-8 VCP C19orf33 FOSL1 IGF2BP1 MT1B RPLP0 NME2 SNRPB
KRT80 KRTAP2-3 ACTN4 RALY SRM NUCLEOLIN PRMT1 ITGA3 WDR1 MYBL2 SFN S100A16 BHLHA15 SERBP1 CTAGE8 RPLP2 RPL27 RPSA HNRNPM BNC1 RPL18A SLC4A2 RPL30 AHCY RPL12
SACK1H GAL SF3B4 GANAB POLD1 RPL11 BTF3 SEPTIN9 MYEOV RPS2P5 EEF2 ILF3 SLC7A5 RPS20 EEF1B2 RANBP1 PHB2 EPHA2 RPL29 CNN2 RPS2 RPL26 RPS15 RPS9 MYOF
RPS23 FBL PERM1 RPL14 PKP3 RAVER1 RPS25 SBNO2 G6PD TRIM71 PIEZO1 MST1R TPM4 RPL17 RPL36 FLII HMGA1P5 KDELR1 SSRP1 SURF4 ACTN1 RPL4 LMNB1 RPS13 HNRNPAB
CFL1 RPS5 FLNC SNRPA C1QBP NME4 HMGN1 DAP SLC39A1 PDIA4 RPL7A S100A11 RPL18 YBX3 CAPN2 UBE2S GPRC5A RPL6 TUBB6 ARPC1B RPS24 PRELID1 TGM2 MIF FUS
PPP4C IRAK1 PYCR1 SPINT1 P4HB RPL35A PLAU MLNR RPL23AP42 RPL22 SLC2A4RG ZYX CD151 MTA2 CTB-60B18.22 MICC PLEKHG4 RPL32 RPS12 TPM3 NCLN FAU SLC25A3 IGDCC3 UBE2I
RAB34 RCN1 GJB3 CST6 TEAD2 NACA CALR RPL24 TAGLN2 BCL9L RCC2 RPL37 TLN1 MAPKAPK2 TYMS LSR CD276 CAVIN1 EIF4EBP1 IPO4 HNRNPD DSG2 PSMD3 SH3GL1 LSM4
UBA52 RPS21 PPP1CA RPS3 ANP32B TXNRD1 PPDPF RP5-1155K23.4 CRABP2 PA2G4 FSCN1 RBM3 DPP9 TNFRSF12A CERS2 NECTIN2 LRP5 PCBP2 NOP53 MAPKAPK3 SRSF1 ERH RACK1 PABPC4 DAZAP1
SHMT2 RPS18 SIGMAR1 TFDP1 EHBP1L1 SLC52A2 MGAT4B CGB7 ISYNA1 GATAD2A GNB2 RPS10 SF3A2 SRSF9 TACC3 TXNDC5 RAD23B RP13-1032I1.10 PCBP1 PKM PALM2AKAP2 SMARCD1 SLC2A1 TOMM40 RPL13
SMARCD2 DYNC2I2 RPL13A SND1 RPL38 TGFB1 JPT2 TOR4A GNAI2 TNFRSF10B PDAP1 FGFRL1 ADRM1 U2AF2 ARHGEF5 CHTF8 CTB-63M22.1 SEC61A1 KIRREL1 NT5DC2 KRT18 SLC25A6 RPL36A LPCAT1 ARHGEF34P
H2AX PPAN-P2RY11 MCL1 GRN MYH9 CTDNEP1 TCIRG1 CNOT12 PHB1 CBLC RPS4X ODC1 NUP188 COTL1 CCDC86 RPS27 RPS26 EPHB4 AC016739.2 FLNA NACC1 PDLIM7 ZNF90 KPNB1 MRPL12

Transcription factor: HMGA1 (high mobility group AT-hook 1)
